Organism: Homo sapiens
Source: Harmonizome dataset PFOCR Pathway Figure Associations 2023
Set type: pathway

Genes (22):
ACTB, ADA, ADAR, ATF2, CAT, CD4, ECSIT, EGF, EGFR, ELK1, FAS, FCER2, FLNA, ITPKA, JUN, MAX, MKKS, NF1, RALB, TNF, TRAF2, UBB

Gene list: PMC3062410__F2
Networks most highly represented by transcripts differentially associated with HuR after IR treatment (Pathway Figure Optical Character Recognition, )
Study: PMC3062410
Link: https://pfocr.wikipathways.org/figures/PMC3062410__F2.html
